Organism: Homo sapiens
Source: Probes & Drugs

Targets (5):
- CHRM3 (cholinergic receptor muscarinic 3): biochemical pActivity 7.67
- CHRM5 (cholinergic receptor muscarinic 5): biochemical pActivity 7.67
- CHRM1 (cholinergic receptor muscarinic 1): biochemical pActivity 7.67
- CHRM2 (cholinergic receptor muscarinic 2): biochemical pActivity 7.67
- CHRM4 (cholinergic receptor muscarinic 4): biochemical pActivity 7.67

Compound: PD186899
